monoatomic ion transmembrane transporter activity
Drosophila melanogaster, Gene Ontology annotations

Enables the transfer of an ion from one side of a membrane to the other.

Identifier: GO:0015075
Synonyms: ion transporter activity
Parent terms: is a transmembrane transporter activity
Child terms with annotated genes: monoatomic ion channel activity (393); monoatomic cation transmembrane transporter activity (348); monoatomic anion transmembrane transporter activity (45); active monoatomic ion transmembrane transporter activity (66)
Aspect: molecular function
Further genes annotated only to more specific terms: 556
Evidence codes: IEA electronic annotation; ISS sequence or structural similarity; NAS non-traceable author statement

Genes annotated directly (3):
- trpl (transient receptor potential-like): enables, NAS PMID:1314616
- Sfxn2 (Sideroflexin 2): enables, IEA
- Sfxn1-3 (Sideroflexin 1/3): enables, IEA

Genes annotated directly: enables, ISS (5):
CG31693 hoe1 CG11262 CG13801 hoe2
